microRNA set: NONMMUG041913
Species: Mus musculus
Database: miEAA, NPInter precursor

microRNAs (2):
- mmu-mir-27b
- mmu-mir-27a
